Organism: Mus musculus
Source: MSigDB 2026.2.Mm, Mammalian Phenotype Ontology

Members (7):
Nabp2, Gas1, Hoxa13, Zbtb16, Ncoa6, Rspo2, Pitx1

Gene list: MP_HINDLIMB_OLIGODACTYLY
congenital condition in which some digits or parts of digits are missing from the autopods of the hindlimbs
Exact source: MP:0014281
